Structure: intermediate cell layer of dorsal pelvic urethra of male
Species: Mus musculus
Database: Alliance of Genome Resources curated wild-type expression
Identifier: EMAPA:32307
Parent terms: part of epithelium of dorsal pelvic urethra of male; part of intermediate cell layer of pelvic urethra of male
Aspect: anatomical structure

Genes expressed here (39):
- Amhr2 (anti-Mullerian hormone type 2 receptor): (TS25, RNA in situ); (TS25, RNA in situ) PMID:21905163
- Baz2a (bromodomain adjacent to zinc finger domain, 2A): (TS25, RNA in situ) PMID:21905163; (TS25, RNA in situ)
- Cd24a (CD24a antigen): (TS25, RNA in situ); (TS25, RNA in situ) PMID:21905163; 1 more
- Cdh1 (cadherin 1): (TS28, RNA in situ); (TS25, RNA in situ); 1 more
- Dnmt1 (DNA methyltransferase 1): (TS24, RNA in situ); (TS23, RNA in situ)
- Dnmt3a (DNA methyltransferase 3A): (TS26, RNA in situ); (TS28, RNA in situ); 4 more
- Dnmt3b (DNA methyltransferase 3B): (TS23, RNA in situ); (TS24, RNA in situ); 2 more
- Eaf2 (ELL associated factor 2): (TS25, RNA in situ); (TS25, RNA in situ) PMID:21905163
- Esrrg (estrogen-related receptor gamma): (TS25, RNA in situ); (TS25, RNA in situ) PMID:21905163
- Fgf9 (fibroblast growth factor 9): (TS25, RNA in situ); (TS25, RNA in situ) PMID:21905163
- Gata2 (GATA binding protein 2): (TS25, RNA in situ) PMID:21905163; (TS25, RNA in situ)
- Grhl2 (grainyhead like transcription factor 2): (TS25, RNA in situ); (TS25, RNA in situ) PMID:21905163
- Ilf3 (interleukin enhancer binding factor 3): (TS25, RNA in situ) PMID:21905163; (TS25, RNA in situ)
- Jag1 (jagged 1): (TS25, RNA in situ) PMID:21905163; (TS25, RNA in situ)
- Kdm1a (lysine (K)-specific demethylase 1A): (TS27, RNA in situ); (TS26, RNA in situ); 5 more
- Kit (Kit proto-oncogene receptor tyrosine kinase): (TS25, RNA in situ) PMID:21905163; (TS25, RNA in situ)
- Kremen1 (kringle containing transmembrane protein 1): (TS25, RNA in situ); (TS25, RNA in situ) PMID:21905163
- Krt20 (keratin 20): (TS25, RNA in situ) PMID:21905163; (TS25, RNA in situ)
- Krt7 (keratin 7): (TS25, RNA in situ); (TS25, RNA in situ) PMID:21905163
- Lrp5 (low density lipoprotein receptor-related protein 5): (TS25, RNA in situ); (TS25, RNA in situ) PMID:21905163; 1 more
- Lrp6 (low density lipoprotein receptor-related protein 6): (TS25, RNA in situ) PMID:21905163
- Mbd2 (methyl-CpG binding domain protein 2): (TS23, RNA in situ); (TS25, RNA in situ); 2 more
- Mif (macrophage migration inhibitory factor (glycosylation-inhibiting factor)): (TS25, RNA in situ) PMID:21905163; (TS25, RNA in situ)
- Pelo (pelota mRNA surveillance and ribosome rescue factor): (TS25, RNA in situ) PMID:21905163; (TS25, RNA in situ)
- Ptk2 (PTK2 protein tyrosine kinase 2): (TS25, RNA in situ) PMID:21905163; (TS25, RNA in situ)
- Rac1 (Rac family small GTPase 1): (TS25, RNA in situ) PMID:21905163; (TS25, RNA in situ)
- Sema3c (sema domain, immunoglobulin domain (Ig), short basic domain, secreted, (semaphorin) 3C): (TS25, RNA in situ) PMID:21905163
- Snai3 (snail family zinc finger 3): (TS25, RNA in situ) PMID:21905163; (TS25, RNA in situ)
- Sprr1a (small proline-rich protein 1A): (TS25, RNA in situ); (TS25, RNA in situ) PMID:21905163; 1 more
- Tmprss2 (transmembrane protease, serine 2): (TS25, RNA in situ) PMID:21905163; (TS25, RNA in situ)
- Upk1b (uroplakin 1B): (TS25, RNA in situ); (TS25, RNA in situ) PMID:21905163
- Upk3a (uroplakin 3A): (TS25, RNA in situ) PMID:21905163; (TS25, RNA in situ)
- Wdr77 (WD repeat domain 77): (TS25, RNA in situ); (TS25, RNA in situ) PMID:21905163
- Wnt2 (WNT family member 2): (TS28, RNA in situ)
- Wnt2b (wingless-type MMTV integration siteWNT): (TS25, RNA in situ)
- Wnt3a (WNT family member 3A): (TS25, RNA in situ); (TS28, RNA in situ)
- Wnt4 (WNT family member 4): (TS28, RNA in situ); (TS25, RNA in situ)
- Wnt5a (WNT family member 5A): (TS28, RNA in situ); (TS25, RNA in situ)
- Wnt7b (WNT family member 7B): (TS28, RNA in situ); (TS25, RNA in situ)
